Organism: Mus musculus
Source: Alliance of Genome Resources curated wild-type expression
Aspect: anatomical structure

Genes expressed here (1):
- Acta2 (actin alpha 2, smooth muscle, aorta): (TS28, immunohistochemistry) PMID:10615402

Structure: right subclavian artery
Identifier: EMAPA:37384
Parent terms: is a subclavian artery
